Gene group: UDP glucuronosyltransferases (UGT)
Species: Homo sapiens
Database: HGNC gene groups
Identifier: HGNC group 363
Parent terms: subgroup of Glycosyltransferases

Members (32):
- UGT2B4 (UDP glucuronosyltransferase family 2 member B4)
- UGT1A5 (UDP glucuronosyltransferase family 1 member A5)
- UGT2A3 (UDP glucuronosyltransferase family 2 member A3)
- UGT1A3 (UDP glucuronosyltransferase family 1 member A3)
- UGT3A1 (UDP glycosyltransferase family 3 member A1)
- UGT2B29P (UDP glucuronosyltransferase family 2 member B29, pseudogene)
- UGT2B11 (UDP glucuronosyltransferase family 2 member B11)
- UGT1A6 (UDP glucuronosyltransferase family 1 member A6)
- UGT2B28 (UDP glucuronosyltransferase family 2 member B28)
- UGT2B17 (UDP glucuronosyltransferase family 2 member B17)
- UGT1A9 (UDP glucuronosyltransferase family 1 member A9)
- UGT2B24P (UDP glucuronosyltransferase family 2 member B24, pseudogene)
- UGT1A11P (UDP glucuronosyltransferase family 1 member A11, pseudogene)
- UGT1A (UDP glucuronosyltransferase family 1 member A complex locus)
- UGT1A10 (UDP glucuronosyltransferase family 1 member A10)
- UGT2A1 (UDP glucuronosyltransferase family 2 member A1 complex locus)
- UGT2A2 (UDP glucuronosyltransferase family 2 member A2)
- UGT1A2P (UDP glucuronosyltransferase family 1 member A2, pseudogene)
- UGT2B10 (UDP glucuronosyltransferase family 2 member B10)
- UGT3A2 (UDP glycosyltransferase family 3 member A2)
- UGT1A8 (UDP glucuronosyltransferase family 1 member A8)
- UGT1A13P (UDP glucuronosyltransferase family 1 member A13, pseudogene)
- UGT2B26P (UDP glucuronosyltransferase family 2 member B26, pseudogene)
- UGT2B25P (UDP glucuronosyltransferase family 2 member B25, pseudogene)
- UGT1A12P (UDP glucuronosyltransferase family 1 member A12, pseudogene)
- UGT2B15 (UDP glucuronosyltransferase family 2 member B15)
- UGT1A1 (UDP glucuronosyltransferase family 1 member A1)
- UGT8 (UDP glycosyltransferase 8)
- UGT2B27P (UDP glucuronosyltransferase family 2 member B27, pseudogene)
- UGT1A7 (UDP glucuronosyltransferase family 1 member A7)
- UGT2B7 (UDP glucuronosyltransferase family 2 member B7)
- UGT1A4 (UDP glucuronosyltransferase family 1 member A4)
